Neural stem cell, Undefined
Mus musculus, CellMarker 2.0

Cell Ontology: CL:0000047
Papers: SOX2, a persistent marker for multipotential neural stem cells derived from embryonic stem cells, the embryo or the adult. Developmental neuroscience 2005 (PMID 15711057) | Spinal cord injury induces astroglial conversion towards neuronal lineage. Molecular neurodegeneration 2016 (PMID 27716282) | Olig2 regulates terminal differentiation and maturation of peripheral olfactory sensory neurons. Cellular and molecular life sciences : CMLS 2019 (PMID 31758234) | Regulatory Variant rs2535629 in ITIH3 Intron Confers Schizophrenia Risk By Regulating CTCF Binding and SFMBT1 Expression. Advanced science (Weinheim, Baden-Wurttemberg, Germany) 2022 (PMID 34978167)
Tissue: Undefined
Condition: normal

Marker genes (4):
- Fgfr4 (fibroblast growth factor receptor 4): experiment (PMID 27716282)
- NESTIN: experiment (PMID 34978167)
- Pax6 (paired box 6): experiment (PMID 34978167)
- Sox2 (SRY (sex determining region Y)-box 2): experiment (PMID 34978167)
